Organism: Mus musculus
Source: MSigDB 2026.2.Mm, GO biological process

Members (110):
Abhd17a, Adcy7, Akt1, Ankrd17, Atat1, Brcc3, Brcc3dc, Btk, Casp1, Casp4, Casr, Ccdc134, Cd14, Cd300ld3, Cd36, Csnk1a1, Cyba, Ddx3x, Ddx60, Dhx33, Dhx35, Dhx58, Egfr, F2rl1, Gbp2,
Gbp5, Gdi1, Gnas, Hdac6, Herc6, Hmgb1, Hsp90b1, Hspa1a, Hspa1b, Ifi35, Kat2a, Kcnk6, Lats1, Lats2, Lbp, Lrch4, Ltf, Lyn, Map3k7, Mapk8, Marchf5, Mark4, Mavs, Mfhas1, Msr1,
Mul1, Myd88, Myo1f, Nagk, Nek7, Nek9, Ninj1, Nlrp3, Nr1h3, Oasl1, Or6a2, P2rx7, Peli1, Peli3, Pik3ap1, Pikfyve, Pja2, Plcg2, Ppp2ca, Prkd1, Ptpn22, Pum1, Pum2, Rnf115, Rnf39,
Rsad2, Rtn4, Slc15a3, Slc15a4, Slc19a1, Slc46a2, Sting1, Stmp1, Syk, Tab1, Tasl, Ticam2, Tirap, Tlr1, Tlr4, Tlr6, Tlr9, Treml4, Trim10, Trim15, Trim3, Trim65, Trim69, Usp15, Usp17le,
Usp50, Wdfy1, Ywhae, Zc3hav1, Zcchc3, Zdhhc1, Zdhhc3, Zdhhc5, Zdhhc9, Znrf1

Gene set: GOBP_POSITIVE_REGULATION_OF_PATTERN_RECOGNITION_RECEPTOR_SIGNALING_PATHWAY
positive regulation of pattern recognition receptor signaling pathway
Exact source: GO:0062208
